# sensory organ morphogenesis

Organism: Homo sapiens
Source: Gene Ontology annotations
Aspect: biological process
Evidence codes: IEA electronic annotation

Morphogenesis of a sensory organ. A sensory organ is defined as a tissue or set of tissues that work together to receive and transmit signals from external or internal stimuli. Morphogenesis is the process in which anatomical structures are generated and organized. Organs are commonly observed as visibly distinct structures, but may also exist as loosely associated clusters of cells that work together to perform a specific function or functions.

Genes annotated directly (1):
- MYO7A (myosin VIIA): involved in, IEA

Further genes annotated to more specific terms (147):
- ABI2 (abl interactor 2)
- AGTPBP1 (ATP/GTP binding carboxypeptidase 1)
- ALDH1A3 (aldehyde dehydrogenase 1 family member A3)
- ANKRD24 (ankyrin repeat domain 24)
- ATF4 (activating transcription factor 4)
- ATP6V1B1 (ATPase H+ transporting V1 subunit B1)
- ATP8A2 (ATPase phospholipid transporting 8A2)
- BBS4 (Bardet-Biedl syndrome 4)
- C12orf57 (chromosome 12 open reading frame 57)
- CALB1 (calbindin 1)
- CEP290 (centrosomal protein 290)
- CHD7 (chromodomain helicase DNA binding protein 7)
- CLRN2 (clarin 2)
- COL5A1 (collagen type V alpha 1 chain)
- COL5A2 (collagen type V alpha 2 chain)
- CRB1 (crumbs cell polarity complex component 1)
- CRB2 (crumbs cell polarity complex component 2)
- CYP26B1 (cytochrome P450 family 26 subfamily B member 1)
- DCANP1 (dendritic cell associated nuclear protein 1)
- DLL1 (delta like canonical Notch ligand 1)
- DSCAM (DS cell adhesion molecule)
- DZANK1 (double zinc ribbon and ankyrin repeat domains 1)
- EDNRA (endothelin receptor type A)
- EFEMP1 (EGF-like fibulin extracellular matrix protein 1)
- EFNA5 (ephrin A5)
- EPHA2 (EPH receptor A2)
- EPHB2 (EPH receptor B2)
- EYA1 (EYA transcriptional coactivator and phosphatase 1)
- FBN1 (fibrillin 1)
- FBN2 (fibrillin 2)
- FGFR2 (fibroblast growth factor receptor 2)
- FOXE3 (forkhead box E3)
- FOXF2 (forkhead box F2)
- FOXL2 (forkhead box L2)
- FOXN4 (forkhead box N4)
- FZD5 (frizzled class receptor 5)
- GLI3 (GLI family zinc finger 3)
- GSC (goosecoid homeobox)
- HDAC1 (histone deacetylase 1)
- HDAC2 (histone deacetylase 2)
- HIPK1 (homeodomain interacting protein kinase 1)
- HIPK2 (homeodomain interacting protein kinase 2)
- HOXA1 (homeobox A1)
- HPN (hepsin)
- IFT122 (intraflagellar transport 122)
- INTU (inturned planar cell polarity protein)
- KCNQ1 (potassium voltage-gated channel subfamily Q member 1)
- KDM2B (lysine demethylase 2B)
- LCTL (lactase like)
- LHX1 (LIM homeobox 1)
- LRP5 (LDL receptor related protein 5)
- MEGF11 (multiple EGF like domains 11)
- MFAP2 (microfibril associated protein 2)
- MFAP5 (microfibril associated protein 5)
- MFSD2A (MFSD2 lysolipid transporter A, lysophospholipid)
- MYO3A (myosin IIIA)
- MYO3B (myosin IIIB)
- MYO6 (myosin VI)
- NECTIN1 (nectin cell adhesion molecule 1)
- NECTIN3 (nectin cell adhesion molecule 3)
- NEUROG1 (neurogenin 1)
- NF1 (neurofibromin 1)
- NIPBL (NIPBL cohesin loading factor)
- NKD1 (NKD inhibitor of Wnt signaling pathway 1)
- NOG (noggin)
- NRL (neural retina leucine zipper)
- OLFM3 (olfactomedin 3)
- OSR1 (odd-skipped related transcription factor 1)
- OSR2 (odd-skipped related transciption factor 2)
- OTOP1 (otopetrin 1)
- PAX2 (paired box 2)
- PAX6 (paired box 6)
- PAX8 (paired box 8)
- PDZD7 (PDZ domain containing 7)
- PHACTR4 (phosphatase and actin regulator 4)
- PITX2 (paired like homeodomain 2)
- PITX3 (paired like homeodomain 3)
- PLS1 (plastin 1)
- POU3F4 (POU class 3 homeobox 4)
- PPP2R3A (protein phosphatase 2 regulatory subunit B''alpha)
- PROM1 (prominin 1)
- PROX1 (prospero homeobox 1)
- PROX2 (prospero homeobox 2)
- PTF1A (pancreas associated transcription factor 1a)
- PTPRM (protein tyrosine phosphatase receptor type M)
- RARG (retinoic acid receptor gamma)
- RBP4 (retinol binding protein 4)
- RDH13 (retinol dehydrogenase 13)
- REST (RE1 silencing transcription factor)
- RORB (RAR related orphan receptor B)
- RP1 (RP1 axonemal microtubule associated)
- RPGR (retinitis pigmentosa GTPase regulator)
- RS1 (retinoschisin 1)
- SAMD11 (sterile alpha motif domain containing 11)
- SAMD7 (sterile alpha motif domain containing 7)
- SDK1 (sidekick cell adhesion molecule 1)
- SDK2 (sidekick cell adhesion molecule 2)
- SHROOM2 (shroom family member 2)
- SIX1 (SIX homeobox 1)
- SIX3 (SIX homeobox 3)
- SIX4 (SIX homeobox 4)
- SKI (SKI proto-oncogene)
- SLC44A4 (solute carrier family 44 member 4)
- SOBP (sine oculis binding protein homolog)
- SOD1 (superoxide dismutase 1)
- SOX11 (SRY-box transcription factor 11)
- SOX12 (SRY-box transcription factor 12)
- SOX4 (SRY-box transcription factor 4)
- SOX8 (SRY-box transcription factor 8)
- SOX9 (SRY-box transcription factor 9)
- SPARC (secreted protein acidic and cysteine rich)
- STAT3 (signal transducer and activator of transcription 3)
- STAU2 (staufen double-stranded RNA binding protein 2)
- STRA6 (signaling receptor and transporter of retinol STRA6)
- STRC (stereocilin)
- TBX1 (T-box transcription factor 1)
- TBX18 (T-box transcription factor 18)
- TBX2 (T-box transcription factor 2)
- TBX3 (T-box transcription factor 3)
- TCAP (titin-cap)
- TDRD7 (tudor domain containing 7)
- TENM3 (teneurin transmembrane protein 3)
- TFAP2A (transcription factor AP-2 alpha)
- TFAP2B (transcription factor AP-2 beta)
- TH (tyrosine hydroxylase)
- THY1 (Thy-1 cell surface antigen)
- TIFAB (TIFA inhibitor)
- TMIE (transmembrane inner ear)
- TOPORS (TOP1 binding arginine/serine rich protein, E3 ubiquitin ligase)
- TPRN (taperin)
- TSKU (tsukushi, small leucine rich proteoglycan)
- TSPAN12 (tetraspanin 12)
- TTC39C (tetratricopeptide repeat domain 39C)
- TULP1 (TUB like protein 1)
- TWIST1 (twist family bHLH transcription factor 1)
- USH1C (USH1 protein network component harmonin)
- VEGFA (vascular endothelial growth factor A)
- WDPCP (WD repeat containing planar cell polarity effector)
- WHRN (whirlin)
- WNT16 (Wnt family member 16)
- WNT2 (Wnt family member 2)
- WNT2B (Wnt family member 2B)
- WNT5A (Wnt family member 5A)
- WNT9A (Wnt family member 9A)
- ZHX2 (zinc fingers and homeoboxes 2)
- ZIC1 (Zic family zinc finger 1)
- ZIC3 (Zic family zinc finger 3)

Identifier: GO:0090596
Parent terms: is a animal organ morphogenesis; part of sensory organ development
Child terms with annotated genes: ear morphogenesis (55); nose morphogenesis (3); tongue morphogenesis (8); eye morphogenesis (95)
